Signature: Leukemia_Song06_22genes
Species: Homo sapiens
Database: GeneSigDB
Description: Table 2 The 22 genes up-regulated 3-fold or greater in AML-2/DX100 cells compared to AML-2/WT cells
Tissue: Leukemia
Study organism: Human
Platform: Custom cDNA Array
Source paper: PMID 16458935, Table21

Genes (20):
ABCC1, ALOX5AP, BFAR, C12orf75, GINS2, GSPT1, GSPT2, HLA-DRA, LPAR6, MARCKSL1, MMP2, NQO1, PRG2, RCBTB2, RNASE6, STMN1, THBS2, UFD1, VCAN, YWHAZ
